microRNA set: regulation of cell migration
Species: Mus musculus
Database: miEAA, miRPathDB GO Biological process mature

microRNAs (3):
mmu-miR-125b-2-3p, mmu-miR-2861, mmu-miR-3074-1-3p
